# dnaaf1

Organism: Danio rerio
Source: FishEnrichr library GO Biological Process 2018
Set type: genes annotated to a Gene Ontology biological process

Genes (45):
- arhgef11 (Rho guanine nucleotide exchange factor 11)
- atr (ATR checkpoint kinase)
- axin1 (axin 1)
- bmp7a (bone morphogenetic protein 7a)
- celf1 (cugbp, Elav-like family member 1)
- cep131 (centrosomal protein 131)
- cfap53 (cilia and flagella associated protein 53)
- chd7 (chromodomain helicase DNA binding protein 7)
- cldn5a (claudin 5a)
- cnpy1 (canopy FGF signaling regulator 1)
- daw1 (dynein assembly factor with WD repeats 1)
- dld (deltaD)
- dnaaf11 (dynein axonemal assembly factor 11)
- dnaaf4 (dynein axonemal assembly factor 4)
- dnah6 (dynein, axonemal, heavy chain 6)
- dnah7 (dynein, axonemal, heavy chain 7)
- dnah9 (dynein, axonemal, heavy chain 9)
- dnai1.1 (dynein, axonemal, intermediate chain 1, paralog 1)
- enpp2 (ectonucleotide pyrophosphatase/phosphodiesterase 2)
- gpr22a (G protein-coupled receptor 22a)
- hhex (hematopoietically expressed homeobox)
- ikzf5 (IKAROS family zinc finger 5)
- kif7 (kinesin family member 7)
- megf8 (multiple EGF-like-domains 8)
- mespba (mesoderm posterior ba)
- mespbb (mesoderm posterior bb)
- mib1 (MIB E3 ubiquitin protein ligase 1)
- odad3 (outer dynein arm docking complex subunit 3)
- ofd1 (OFD1 centriole and centriolar satellite protein)
- pdx1 (pancreatic and duodenal homeobox 1)
- pitx2 (paired-like homeodomain 2)
- poc1b (POC1 centriolar protein B)
- prickle1a (prickle homolog 1a)
- rab23 (RAB23, member RAS oncogene family)
- rbpja (recombination signal binding protein for immunoglobulin kappa J region a)
- rbpjb (recombination signal binding protein for immunoglobulin kappa J region b)
- rp2 (RP2 activator of ARL3 GTPase)
- septin6 (septin 6)
- setdb2 (SET domain bifurcated histone lysine methyltransferase 2)
- sgcd (sarcoglycan, delta (dystrophin-associated glycoprotein))
- ttc17 (tetratricopeptide repeat domain 17)
- ttc4 (tetratricopeptide repeat domain 4)
- wdr18 (WD repeat domain 18)
- wtip (WT1 interacting protein)
- znf703 (zinc finger protein 703)
